Phenotype: metathoracic leg disc
Species: Drosophila melanogaster
Database: FlyBase phenotype annotations (phenotypic class, or the anatomical structure affected)
Description: Imaginal disc of the ventral metathoracic segment. Precursor of structures of the adult ventral metathorax including the metathoracic (3rd) leg.
Identifier: FBbt:00001783
Synonyms: 3rd leg disc; T3 leg disc; ventral metathoracic disc
Parent terms: is a leg disc; part of larval metathoracic segment

Genes whose perturbation gives this phenotype (13):
- l(2)k04301a (lethal (2) k04301a): l(2)k04301a<k04301a> PMID:8224829
- l(2)gd1 (lethal (2) giant discs 1): l(2)gd1<1> PMID:9335602; l(2)gd1<d7> PMID:7729581
- l(2)gl (lethal (2) giant larvae): l(2)gl<ts1> PMID:28305591
- TfAP-2 (Transcription factor AP-2): TfAP-2<unspecified> (larval stage) PMID:11262225
- pcm (pacman): pcm<14> (third instar larval stage) PMID:25836675
- InR (Insulin-like receptor): InR<93Dj-1> PMID:8603594; InR<E19> PMID:8603594; InR<93Dj-4> PMID:8603594
- ft (fat): ft<k07918> PMID:8224829
- ss (spineless): ss<aSc> (larval stage) PMID:9449463
- ex (expanded): ex<e1> PMID:8269855
- abd-A (abdominal A): abd-A<Hab-1> PMID:1677904
- amon (amontillado): amon<Q178st> PMID:19559693; amon<C241Y> PMID:19559693
- Dll (Distal-less): Dll<17> (larval stage) PMID:9303541
- l(2)k11512 (lethal (2) k11512): l(2)k11512<k11512> PMID:8224829
